cohesin unloader activity
Nakaseomyces glabratus CBS 138, Gene Ontology annotations

Facilitating a conformational change to unload a cohesin complex from sister chromatids.

Identifier: GO:0140670
Synonyms: cohesin unloading activity
Parent terms: is a catalytic activity, acting on DNA
Aspect: molecular function
Evidence codes: IEA electronic annotation

Genes annotated directly (1):
- CAGL0J01507g: enables, IEA
